Methylotuvimicrobium alcaliphilum 20Z: curated Gene Ontology annotations
Source: UniProt-GOA
Evidence codes: IDA direct assay

ergosterol biosynthetic process (biological process, GO:0006696)
- erg (Delta(14)-sterol reductase): involved in, IDA PMID:25307054

sterol biosynthetic process (biological process, GO:0016126)
- erg: involved in, IDA PMID:25307054

Delta14-sterol reductase activity (molecular function, GO:0050613)
- erg: enables, IDA PMID:25307054

NADP binding (molecular function, GO:0050661)
- erg: enables, IDA PMID:25307054
